Organism: Sus scrofa
Source: Gene Ontology annotations
Aspect: biological process
Evidence codes: IEA electronic annotation

Genes annotated directly (1):
- TNF (tumor necrosis factor): involved in, IEA

Further genes annotated to more specific terms (126):
- KIF20B (kinesin family member 20B)
- SIRT6 (sirtuin 6)
- ABCG1 (ATP binding cassette subfamily G member 1)
- TLR4 (toll like receptor 4)
- RXRA (retinoid X receptor alpha)
- ANG (angiogenin)
- LRRC8A (leucine rich repeat containing 8 VRAC subunit A)
- IER3IP1 (immediate early response 3 interacting protein 1)
- PTPN22 (protein tyrosine phosphatase non-receptor type 22)
- CDH1 (cadherin 1)
- DOC2B (double C2 domain beta)
- STX4 (syntaxin 4)
- ADCY8 (adenylate cyclase 8)
- TM7SF3 (transmembrane 7 superfamily member 3)
- ZDHHC18 (zinc finger DHHC-type palmitoyltransferase 18)
- TMED10 (transmembrane p24 trafficking protein 10)
- CNST (consortin, connexin sorting protein)
- OR51E2
- CD2AP (CD2 associated protein)
- MYO18A (myosin XVIIIA)
- PGRMC1 (progesterone receptor membrane component 1)
- MLLT6 (MLLT6, PHD finger containing)
- NNAT (neuronatin)
- CACNG4 (calcium voltage-gated channel auxiliary subunit gamma 4)
- HYAL2 (hyaluronidase 2)
- PIK3R1 (phosphoinositide-3-kinase regulatory subunit 1)
- EP300 (E1A binding protein p300)
- ATP13A2 (ATPase cation transporting 13A2)
- IPO5 (importin 5)
- PRP4K (pre-mRNA processing factor kinase PRP4K)
- MCU (mitochondrial calcium uniporter)
- ALDOA (aldolase, fructose-bisphosphate A)
- EMD (emerin)
- BAIAP3 (BAI1 associated protein 3)
- TRPV4 (transient receptor potential cation channel subfamily V member 4)
- RACK1 (receptor for activated C kinase 1)
- C2CD2L (C2CD2 like)
- TPR (translocated promoter region, nuclear basket protein)
- CEP290 (centrosomal protein 290)
- SYTL4 (synaptotagmin like 4)
- PPP3CB (protein phosphatase 3 catalytic subunit beta)
- EFNA5 (ephrin A5)
- ARRB1 (arrestin beta 1)
- GOLPH3L (golgi phosphoprotein 3 like)
- GHRL (ghrelin and obestatin prepropeptide)
- ABCC8 (ATP binding cassette subfamily C member 8)
- ICE1 (interactor of little elongation complex ELL subunit 1)
- F2RL1 (F2R like trypsin receptor 1)
- BAG3 (BAG cochaperone 3)
- ADAM9 (ADAM metallopeptidase domain 9)
- NR1H4 (nuclear receptor subfamily 1 group H member 4)
- EDEM2 (ER degradation enhancing alpha-mannosidase like protein 2)
- GAS6 (growth arrest specific 6)
- RIPOR1 (RHO family interacting cell polarization regulator 1)
- VPS28 (VPS28 subunit of ESCRT-I)
- MLXIPL (MLX interacting protein like)
- FRMD4A (FERM domain containing 4A)
- OAZ3 (ornithine decarboxylase antizyme 3)
- RFX6 (regulatory factor X6)
- BLK (BLK proto-oncogene, Src family tyrosine kinase)
- TRPM5 (transient receptor potential cation channel subfamily M member 5)
- PPARG (peroxisome proliferator activated receptor gamma)
- CHP2 (calcineurin like EF-hand protein 2)
- TGFB3 (transforming growth factor beta 3)
- CLN3 (CLN3 lysosomal/endosomal transmembrane protein, battenin)
- TGFB2 (transforming growth factor beta 2)
- NEUROD1 (neuronal differentiation 1)
- EDEM1 (ER degradation enhancing alpha-mannosidase like protein 1)
- TMEM181 (transmembrane protein 181)
- SOX4 (SRY-box transcription factor 4)
- AKAP5 (A-kinase anchoring protein 5)
- MAVS (mitochondrial antiviral signaling protein)
- JUP (junction plakoglobin)
- TARDBP (TAR DNA binding protein)
- CEP131 (centrosomal protein 131)
- RAPGEF3 (Rap guanine nucleotide exchange factor 3)
- OAZ2 (ornithine decarboxylase antizyme 2)
- XPO4 (exportin 4)
- GPER1 (G protein-coupled estrogen receptor 1)
- TCF7L2 (transcription factor 7 like 2)
- ACSL3 (acyl-CoA synthetase long chain family member 3)
- TLR2 (toll like receptor 2)
- RBP4 (retinol binding protein 4)
- TRIM28 (tripartite motif containing 28)
- B3GAT3 (beta-1,3-glucuronyltransferase 3)
- PIK3R2 (phosphoinositide-3-kinase regulatory subunit 2)
- PPIA (peptidylprolyl isomerase A)
- BCAP31 (B cell receptor associated protein 31)
- IRS2 (insulin receptor substrate 2)
- LEP (leptin)
- AACS (acetoacetyl-CoA synthetase)
- TMEM97 (transmembrane protein 97)
- FGD4 (FYVE, RhoGEF and PH domain containing 4)
- APBB3 (amyloid beta precursor protein binding family B member 3)
- RPH3AL (rabphilin 3A like (without C2 domains))
- POFUT3 (protein O-fucosyltransferase 3)
- CAPN10 (calpain 10)
- PDCD10 (programmed cell death 10)
- IL1A (interleukin 1 alpha)
- ZPR1 (ZPR1 zinc finger)
- APOE (apolipoprotein E)
- ZFAND1 (zinc finger AN1-type containing 1)
- FAM170A (family with sequence similarity 170 member A)
- HCLS1 (hematopoietic cell-specific Lyn substrate 1)
- FGG (fibrinogen gamma chain)
- GCG (glucagon)
- TGFB1 (transforming growth factor beta 1)
- ISL1 (ISL LIM homeobox 1)
- PPID (peptidylprolyl isomerase D)
- TREM2 (triggering receptor expressed on myeloid cells 2)
- PCM1 (pericentriolar material 1)
- DMAP1 (DNA methyltransferase 1 associated protein 1)
- ARF6 (ADP ribosylation factor 6)
- UBR5 (ubiquitin protein ligase E3 component n-recognin 5)
- POFUT4 (protein O-fucosyltransferase 4)
- C1QTNF3 (C1q and TNF related 3)
- SLC2A2 (solute carrier family 2 member 2)
- PDX1 (pancreatic and duodenal homeobox 1)
- PLA2G6 (phospholipase A2 group VI)
- PTPN23 (protein tyrosine phosphatase non-receptor type 23)
- INS (insulin)
- RAN (RAN, member RAS oncogene family)
- EXPH5 (exophilin 5)
- PLK3 (polo like kinase 3)
- CACNA2D1 (calcium voltage-gated channel auxiliary subunit alpha2delta 1)
- HDAC3 (histone deacetylase 3)

GO term: positive regulation of protein transport
Any process that activates or increases the frequency, rate or extent of the directed movement of a protein into, out of or within a cell, or between cells, by means of some agent such as a transporter or pore.
Identifier: GO:0051222
Synonyms: up regulation of protein transport; up-regulation of protein transport; upregulation of protein transport
Parent terms: is a positive regulation of transport; is a regulation of protein transport; is a positive regulation of protein localization; is a positive regulation of establishment of protein localization
Regulates: positively regulates protein transport
Child terms with annotated genes: positive regulation of Golgi to plasma membrane protein transport (4); positive regulation of protein secretion (70); positive regulation of intracellular protein transport (45); positive regulation of lipoprotein transport (4); positive regulation of retrograde protein transport, ER to cytosol (3); positive regulation of ubiquitin-dependent endocytosis (1)
